G protein-coupled receptor signaling pathway, coupled to cyclic nucleotide second messenger
Mus musculus, Gene Ontology annotations

A G protein-coupled receptor signaling pathway in which the signal is transmitted via the activation or inhibition of a nucleotide cyclase activity and a subsequent change in the concentration of a cyclic nucleotide.

Identifier: GO:0007187
Synonyms: G protein signaling, coupled to cyclic nucleotide second messenger; G protein signalling, coupled to cyclic nucleotide second messenger; G-protein coupled receptor signaling pathway, coupled to cyclic nucleotide second messenger; G-protein signaling, coupled to cyclic nucleotide second messenger; G-protein signalling, coupled to cyclic nucleotide second messenger; GPCR signaling pathway via cyclic nucleotide second messenger
Parent terms: is a G protein-coupled receptor signaling pathway
Child terms with annotated genes: G protein-coupled receptor signaling pathway coupled to cGMP nucleotide second messenger (5)
Aspect: biological process
Evidence codes: IBA biological aspect of ancestor; IDA direct assay; IEA electronic annotation; ISO sequence orthology; ISS sequence or structural similarity

Genes annotated directly (8):
- Or10j5 (olfactory receptor family 10 subfamily J member 5): involved in, IDA PMID:28842679; IEA; ISO
- Htr6 (5-hydroxytryptamine (serotonin) receptor 6): involved in, IBA; ISO
- Pth1r (parathyroid hormone 1 receptor): involved in, ISO
- Galr3 (galanin receptor 3): involved in, IEA
- Drd1 (dopamine receptor D1): involved in, IEA; ISO
- Anxa1 (annexin A1): involved in, ISS; IEA; ISO
- Htr5a (5-hydroxytryptamine (serotonin) receptor 5A): involved in, IBA; ISO; IEA
- Vipr1 (vasoactive intestinal peptide receptor 1): involved in, IEA

Genes annotated directly: involved in, IBA (20):
Chrm1, Chrm2, Chrm3, Chrm4, Chrm5, Drd4, Hrh1, Hrh2, Hrh3, Hrh4, Htr1a, Htr1b, Htr1d, Htr1f, Htr2a, Htr2b, Htr2c, Htr4, Htr5b, Htr7

Further genes annotated to more specific terms (5):
- Agtr2 (angiotensin II receptor, type 2)
- Fzd2 (frizzled class receptor 2)
- Gnat1 (G protein subunit alpha transducin 1)
- Gnat2 (G protein subunit alpha transducin 2)
- Nos2 (nitric oxide synthase 2, inducible)
